Organism: Mus musculus
Source: Gene Ontology annotations
Aspect: cellular component
Evidence codes: IBA biological aspect of ancestor; IDA direct assay; IEA electronic annotation; ISO sequence orthology; ISS sequence or structural similarity; TAS traceable author statement

Genes annotated directly (36):
- Cdc6 (cell division cycle 6): located in, IDA PMID:14667810; IEA
- Rgs14 (regulator of G-protein signaling 14): located in, IDA PMID:15525537; IDA PMID:15917656; IEA; ISO
- Cbx3 (chromobox 3): located in, ISO
- E4f1 (E4F transcription factor 1): located in, IDA PMID:15226446
- Pard3 (par-3 family cell polarity regulator): located in, IDA (part of primary oocyte) PMID:15766746
- Sac3d1 (SAC3 domain containing 1): is active in, IBA | located in, IDA PMID:15322101; IEA
- Csnk1a1 (casein kinase 1, alpha 1): located in, IDA PMID:31338967; IEA
- Bmyc (brain expressed myelocytomatosis oncogene): located in, IDA PMID:15509711
- Akt1 (Akt serine/threonine kinase 1): located in, IDA PMID:15509711
- Psrc1 (proline/serine-rich coiled-coil 1): located in, IDA PMID:17310996; IEA
- Terf1 (telomeric repeat binding factor 1): colocalizes with, ISO | located in, IEA
- Spag5 (sperm associated antigen 5): located in, IEA; ISO PMID:11724960
- Myh9 (myosin, heavy polypeptide 9, non-muscle): located in, IDA (part of oocyte) PMID:9725909
- Cltc (clathrin heavy chain): is active in, IBA | located in, IEA; ISO
- Rb1 (RB transcriptional corepressor 1): located in, IDA PMID:15509711
- Mapre1 (microtubule-associated protein, RP/EB family, member 1): colocalizes with, ISS; IEA; ISO | located in, IEA
- Kif11 (kinesin family member 11): is active in, ISO | located in, ISS; IEA; ISO
- Kpna7 (karyopherin subunit alpha 7): located in, IDA (part of secondary oocyte) PMID:20699224
- Bcl2l10 (Bcl2-like 10): located in, IDA PMID:27753540; IEA
- Fmn2 (formin 2): located in, IDA PMID:23439682
- Rps6ka1 (ribosomal protein S6 kinase A1): located in, IDA PMID:15509711
- Prc1 (protein regulator of cytokinesis 1): is active in, IBA | located in, ISS; ISO; ISO PMID:10727870
- Myc (Myc proto-oncogene, bHLH transcription factor): located in, IDA PMID:15509711
- Parp4 (poly (ADP-ribose) polymerase family, member 4): located in, TAS PMID:15169895; IEA
- Nde1 (nudE neurodevelopment protein 1): located in, IDA PMID:15473967; IEA
- Spin1 (spindlin 1): located in, IDA (part of oocyte) PMID:9053325; IDA PMID:9590541; IEA
- Jtb (jumping translocation breakpoint): colocalizes with, ISS; IBA; IEA; ISO | located in, IEA
- Tpx2 (TPX2, microtubule-associated): is active in, IEA; ISO | located in, IDA PMID:18663142; IDA PMID:27753540; IEA
- Atm (ataxia telangiectasia mutated): located in, IDA PMID:15509711
- Cbx1 (chromobox 1): located in, ISO
- Cspp1: located in, IDA PMID:19129481; IEA; ISO
- Rab24 (RAB24, member RAS oncogene family): located in, IDA PMID:31496367; IEA
- Rps6ka2 (ribosomal protein S6 kinase A2): located in, IDA PMID:15509711
- Map2k5 (mitogen-activated protein kinase kinase 5): located in, IDA PMID:15509711
- Kif22 (kinesin family member 22): located in, IDA PMID:11884614; IEA
- Myh10 (myosin, heavy polypeptide 10, non-muscle): located in, IDA (part of oocyte) PMID:9725909

Genes annotated directly: is active in, IBA | located in, IEA (4):
Kif2a, Tubg1, Kif2b, Spast

Genes annotated directly: located in, ISS; IEA; ISO (25):
Afg2a, Anapc5, Anapc7, Ankrd53, Anxa11, Ccar2, Ccdc66, Cdc27, Ciao2b, Ctdp1, Cyld, Dapk3, Dctn1, Dcun1d5, Eml3, Ercc2, Haspin, Incenp, Katnb1, Kif20a, Mad2l2, Map7d1, Mms19, Plk1, Sirt2

Genes annotated directly: located in, IEA (141):
- Acot13 (acyl-CoA thioesterase 13)
- Agbl5 (ATP/GTP binding protein-like 5)
- Arhgef2 (Rho/Rac guanine nucleotide exchange factor 2)
- Arl3 (ADP-ribosylation factor-like 3)
- Arl8a (ADP-ribosylation factor-like 8A)
- Arl8b (ADP-ribosylation factor-like 8B)
- Aspm
- Atat1 (alpha tubulin acetyltransferase 1)
- Aurka (aurora kinase A)
- Aurkb (aurora kinase B)
- Aurkc (aurora kinase C)
- Birc5 (baculoviral IAP repeat-containing 5)
- Calm1 (calmodulin 1)
- Calm2 (calmodulin 2)
- Calm3 (calmodulin 3)
- Capn6 (calpain 6)
- Ccdc117 (coiled-coil domain containing 117)
- Ccdc57 (coiled-coil domain containing 57)
- Ccdc69 (coiled-coil domain containing 69)
- Ccna1 (cyclin A1)
- Cdc14a (CDC14 cell division cycle 14A)
- Cdc42 (cell division cycle 42)
- Cdca8 (cell division cycle associated 8)
- Cdk1 (cyclin dependent kinase 1)
- Cenpe (centromere protein E)
- Cenpv (centromere protein V)
- Cep162 (centrosomal protein 162)
- Cep170 (centrosomal protein 170)
- Cep295 (centrosomal protein 295)
- Cep350 (centrosomal protein 350)
- Ckap2 (cytoskeleton associated protein 2)
- Ckap5 (cytoskeleton associated protein 5)
- Clasp1 (CLIP associating protein 1)
- Clasp2 (CLIP associating protein 2)
- Clta (clathrin light chain A)
- Crmp1 (collapsin response mediator protein 1)
- Cul3 (cullin 3)
- Dctn3 (dynactin 3)
- Diaph1 (diaphanous related formin 1)
- Dido1 (death inducer-obliterator 1)
- Dlgap5 (DLG associated protein 5)
- Dynlt1b (dynein light chain Tctex-type 1B)
- Ect2 (epithelial cell transforming 2)
- Efhc1 (EF-hand domain (C-terminal) containing 1)
- Eml2 (echinoderm microtubule associated protein like 2)
- Eml4 (echinoderm microtubule associated protein like 4)
- Eml6 (echinoderm microtubule associated protein like 6)
- Enkd1 (enkurin domain containing 1)
- Evi5 (ecotropic viral integration site 5)
- Firrm (FIGNL1 interacting regulator of recombination and mitosis)
- Flcn (folliculin)
- Haus1 (HAUS augmin-like complex, subunit 1)
- Haus2 (HAUS augmin-like complex, subunit 2)
- Haus3 (HAUS augmin-like complex, subunit 3)
- Haus4 (HAUS augmin-like complex, subunit 4)
- Haus5 (HAUS augmin-like complex, subunit 5)
- Haus7 (HAUS augmin-like complex, subunit 7)
- Haus8 (4HAUS augmin-like complex, subunit 8)
- Hecw2 (HECT, C2 and WW domain containing E3 ubiquitin protein ligase 2)
- Hnrnpu (heterogeneous nuclear ribonucleoprotein U)
- Hspa2 (heat shock protein family A (Hsp70) member 2)
- Hspb1 (heat shock protein family B (small) member 1)
- Ino80 (INO80 complex subunit)
- Invs (inversin)
- Kbtbd8 (kelch repeat and BTB (POZ) domain containing 8)
- Kif14 (kinesin family member 14)
- Kif15 (kinesin family member 15)
- Kif18a (kinesin family member 18A)
- Kif18b (kinesin family member 18B)
- Kif20b (kinesin family member 20B)
- Kifc1 (kinesin family member C1)
- Kifc5b (kinesin family member C5B)
- Klhl21 (kelch-like 21)
- Klhl22 (kelch-like 22)
- Klhl42 (kelch-like 42)
- Kntc1 (kinetochore associated 1)
- Lats1 (large tumor suppressor)
- Lemd2 (LEM domain containing 2)
- Limk2 (LIM domain kinase 2)
- Lsm14a (LSM14A mRNA processing body assembly factor)
- Luzp1 (leucine zipper protein 1)
- Mad1l1 (MAD1 mitotic arrest deficient 1-like 1)
- Mad2l1bp (MAD2L1 binding protein)
- Mak (male germ cell-associated kinase)
- Map7d3 (MAP7 domain containing 3)
- Map9 (microtubule-associated protein 9)
- Mapk1 (mitogen-activated protein kinase 1)
- Mapk15 (mitogen-activated protein kinase 15)
- Mapk1ip1 (mitogen-activated protein kinase 1 interacting protein 1)
- Mapre2 (microtubule-associated protein, RP/EB family, member 2)
- Mical3 (microtubule associated monooxygenase, calponin and LIM domain containing 3)
- Ndel1 (nudE neurodevelopment protein 1 like 1)
- Nedd9 (neural precursor cell expressed, developmentally down-regulated gene 9)
- Nme7 (NME/NM23 family member 7)
- Nr3c1 (nuclear receptor subfamily 3, group C, member 1)
- Nsun2 (NOL1/NOP2/Sun domain family member 2)
- Nudc (nudC nuclear distribution protein)
- Nup85 (nucleoporin 85)
- Nusap1
- Pafah1b1 (platelet-activating factor acetylhydrolase, isoform 1b, subunit 1)
- Pkhd1 (polycystic kidney and hepatic disease 1)
- Pkp4 (plakophilin 4)
- Pla2g4c (phospholipase A2, group IVC (cytosolic, calcium-independent))
- Plekhg6 (pleckstrin homology and RhoGEF domain containing G6)
- Prpf19 (pre-mRNA processing factor 19)
- Ptp4a1 (protein tyrosine phosphatase 4a1)
- Rangap1 (RAN GTPase activating protein 1)
- Rassf1 (Ras association (RalGDS/AF-6) domain family member 1)
- Rcc2 (regulator of chromosome condensation 2)
- Rif1 (replication timing regulatory factor 1)
- Rmdn1 (regulator of microtubule dynamics 1)
- Rmdn2 (regulator of microtubule dynamics 2)
- Rmdn3 (regulator of microtubule dynamics 3)
- Rps3 (ribosomal protein S3)
- Sbds (SBDS ribosome maturation factor)
- Septin2 (septin 2)
- Septin6 (septin 6)
- Septin7 (septin 7)
- Shcbp1 (Shc SH2-domain binding protein 1)
- Shcbp1l (Shc SH2-domain binding protein 1-like)
- Ska1
- Ska2
- Ska3
- Sncg (synuclein, gamma)
- Spag8 (sperm associated antigen 8)
- Specc1l (sperm antigen with calponin homology and coiled-coil domains 1-like)
- Spout1 (SPOUT domain containing methyltransferase 1)
- Tbck (TBC1 domain containing kinase)
- Tppp (tubulin polymerization promoting protein)
- Tpr (translocated promoter region, nuclear basket protein)
- Trappc14 (trafficking protein particle complex 14)
- Trim75 (tripartite motif-containing 75)
- Ttc23l (tetratricopeptide repeat domain 23-like)
- Ttc28 (tetratricopeptide repeat domain 28)
- Ttll12 (tubulin tyrosine ligase-like family, member 12)
- Unc119 (unc-119 lipid binding chaperone)
- Vps4a (vacuolar protein sorting 4A)
- Wdr73 (WD repeat domain 73)
- Wnk1 (WNK lysine deficient protein kinase 1)
- Zfp207 (zinc finger protein 207)
- Zw10 (zw10 kinetochore protein)

Genes annotated directly: located in, IEA; ISO (14):
- Afg2b (AFG2 AAA ATPase homolog B)
- Bub1b (BUB1B, mitotic checkpoint serine/threonine kinase)
- Cenpf (centromere protein F)
- Csnk1d (casein kinase 1, delta)
- Hmmr (hyaluronan mediated motility receptor (RHAMM))
- Kif16b (kinesin family member 16B)
- Kif23 (kinesin family member 23)
- Maea (macrophage erythroblast attacher)
- Map1s (microtubule-associated protein 1S)
- Pin4 (peptidyl-prolyl cis/trans isomerase, NIMA-interacting, 4 (parvulin))
- Pinx1 (PIN2/TERF1 interacting, telomerase inhibitor 1)
- Racgap1 (Rac GTPase-activating protein 1)
- Sack1d (scaffolding CK1 anchoring protein D)
- Septin12 (septin 12)

Genes annotated directly: is active in, IBA (4):
- Ankfn1 (ankyrin-repeat and fibronectin type III domain containing 1)
- Tubg2 (tubulin, gamma 2)
- Kif2c (kinesin family member 2C)
- Emd (emerin)

Genes annotated directly: is active in, IBA | located in, ISS; IEA; ISO (10):
Ccsap, Champ1, Fbxo5, Hepacam2, Katna1, Katnal1, Katnal2, Mzt1, Mzt2, Spice1

Further genes annotated to more specific terms (222):
Stag1, Odam, Nup62, Nsmce1, Plk2, Kash5, Yeats2, Ngrn, Ift43, Fry, Poc1b, Cetn1, Cep95, Nek2, Ypel5, Kmt5b, Mbip, Spesp1, Ciao1, Tfdp2, Tubgcp6, Nsfl1c, Mis12, Ikbkg, Tubgcp5,
Ctnnb1, Camk2b, Kat2b, Zzz3, Gsk3b, Dr1, Mcrs1, Mapkbp1, Umod, Phlpp2, Ttl, Fam110c, Kifap3, Cdc20, Cep57l1, Katnbl1, Wdr5, Ckap2l, Tubb6, Hnf4g, Chmp3, Tada2a, Cep128, Tbl1x, Fbf1,
Inppl1, Mapre3, Tacc3, Ralbp1, Mad2l1, Bex4, Tubb2b, Dcdc2a, Haus6, Dnali1, Espl1, Fam110a, Mtcl1, Cntrl, Fam161a, Kansl3, Tubgcp3, Rab11a, Dynlt3, Abraxas2, Kat2a, Eml1, Chmp2a, Neil2, Irag2,
Alpk1, Cep44, Chmp6, Capg, Cttn, Slc25a5, Cep250, Cfap53, Bex6, Nek6, Vps4b, Septin1, Lats2, Aunip, Alms1, Kansl1, Tnks, Tpt1, Map4, Tubb1, Klhl4, Golga2, Bnip2, Tada3, Ik,
Pycr3, Pmf1, Tubb4b, Dync1li1, Arhgef7, Cdk5rap2, Birc6, Ptpn7, Wapl, Nubp2, Dctn4, Cdc14b, Chmp5, Camsap1, Ttll13, Gpx2, Topbp1, Kif3a, Tubgcp2, Tbl1xr1, Chmp7, Lzts2, Ncor1, Tbccd1, Tmem201,
Aaas, Nedd1, Stag2, Dynlt2b, Polb, Cep19, Chmp4b, Nek7, Git1, Cep85, Taf1d, Trat1, Plk3, Hsf1, Kat14, Cfap100, Hdac3, Poc1a, Tmem9, Nsl1, Bora, Smc6, Dync1i1, Brcc3, Chmp1b,
Plk5, Slc34a1, Misp, Rock2, Mapk14, Tubb5, Epb41, Cpeb1, Chmp2b, Tubb4a, Myf6, Rsph1, Poldip2, Cep104, Bbln, Cd180, Tubb3, Ift88, Ppp2ca, Uxt, Ccnb1, Ppp2cb, Pkd2, Cdc16, Cxcr2,
Diaph3, Chmp1a, Dsn1, Rae1, Dpysl2, Spdl1, Map10, Kat5, Rtraf, Gnai1, App, Cep63, Or2a7, Dnaaf5, Sgf29, Dync2i1, Adrb2, Gem, Smc1a, Numa1, Tubgcp4, Ddx11, Bod1, Gpsm2, Arhgap6,
Smc3, Dynll1, Odf2, Cdc7, Nin, Nudcd2, Cep89, Bccip, Knstrn, Topors, Tacc1, Cdc25b, Pnma5, Dzip1l, Npm1, Chmp4c, Tubb2a, Wdr62, Cep57, Sgo1, Ubxn2b, Rassf10

GO term: spindle
The array of microtubules and associated molecules that forms between opposite poles of a eukaryotic cell during mitosis or meiosis and serves to move the duplicated chromosomes apart.
Identifier: GO:0005819
Parent terms: is a intracellular membraneless organelle; part of microtubule cytoskeleton
Child terms with annotated genes: spindle pole (189); aster (12); spindle microtubule (81); spindle midzone (40); MMXD complex (5); mitotic spindle (198); meiotic spindle (21)
